Gene list: usp5
Species: Homo sapiens
Database: Harmonizome dataset GeneRIF Biological Term Annotations
Description: ubiquitin specific peptidase 5 (isopeptidase T). Ubiquitin (see MIM 191339)-dependent proteolysis is a complex pathway of protein metabolism implicated in such diverse cellular functions as maintenance of chromatin structure, receptor function, and degradation of abnormal proteins. A late step of the process involves disassembly of the polyubiquitin chains on degraded proteins into ubiquitin monomers. USP5 disassembles branched polyubiquitin chains by a sequential exo mechanism, starting at the proximal end of the chain (Wilkinson et al., 1995 [PubMed 7578059]).[supplied by OMIM, Mar 2010] (NCBI Entrez Gene Database, 8078)
Set type: biological term
Association: gene-biological term associations from literature-supported statements describing functions of genes
Measurement: association by literature curation

Genes (4):
MDM2, PTBP1, TP53, USP5
